# GO0048469 cell maturation

Organism: Mus musculus
Source: miEAA, miRWalk GO mature

microRNAs (36):
mmu-miR-124-3p, mmu-miR-125b-5p, mmu-miR-133a-3p, mmu-miR-135a-5p, mmu-mir-137, mmu-miR-150-5p, mmu-miR-16-5p, mmu-miR-17-5p, mmu-miR-181a-5p, mmu-miR-200a-3p, mmu-miR-204-5p, mmu-miR-205-5p, mmu-miR-206-3p, mmu-miR-20b-5p, mmu-miR-211-5p, mmu-miR-217-5p, mmu-miR-218-5p, mmu-miR-219a-5p, mmu-miR-23a-3p, mmu-miR-23b-3p, mmu-miR-24-3p, mmu-miR-26a-5p, mmu-miR-27a-3p, mmu-miR-2861, mmu-miR-30c-5p,
mmu-miR-324-3p, mmu-miR-338-3p, mmu-miR-340-5p, mmu-miR-34b-5p, mmu-miR-34c-5p, mmu-miR-362-5p, mmu-miR-541-5p, mmu-miR-758-3p, mmu-miR-7b-5p, mmu-miR-9-5p, mmu-miR-93-5p
